GO0006662 glycerol ether metabolic process
Homo sapiens, miEAA, miRWalk GO mature

microRNAs (30):
hsa-miR-1-3p, hsa-miR-1301-3p, hsa-miR-1304-5p, hsa-miR-149-5p, hsa-miR-155-5p, hsa-miR-16-5p, hsa-miR-183-5p, hsa-miR-186-5p, hsa-miR-18a-3p, hsa-miR-1909-3p, hsa-miR-196b-5p, hsa-miR-210-3p, hsa-miR-222-3p, hsa-miR-26a-5p, hsa-miR-26b-5p, hsa-miR-296-3p, hsa-miR-30c-2-3p, hsa-miR-31-5p, hsa-miR-335-5p, hsa-miR-375-3p, hsa-miR-425-5p, hsa-miR-484, hsa-miR-505-5p, hsa-miR-590-3p, hsa-miR-615-3p,
hsa-miR-7-5p, hsa-miR-877-3p, hsa-miR-877-5p, hsa-miR-92a-3p, hsa-miR-93-5p
